microRNA set: regulation of cytokine production involved in inflammatory response (GO:1900015)
Species: Gallus gallus
Database: miEAA, GO Annotations indirect mature

microRNAs (1):
gga-miR-2131-5p
